Gene set: NON RARE IN EUROPE: Primary bile acid malabsorption ORPHA:449262
Species: Homo sapiens
Database: Enrichr library Orphanet Augmented 2021
Set type: genes associated with a disease
Resource: http://www.orphadata.org/

Genes (101):
DEFA5 AKR7L CDH17 MUC17 ACOT11 ABO MEP1B PBLD LCT RETNLB SMIM31 TET2 URAD BTNL3 CYP3A5 CLRN3 UGT2A3 HSD17B2 MS4A18 IYD SLC6A20 MACC1 SLC6A4 SLC5A12 ANKS4B
MIA2 SLC2A5 SLC7A9 CEACAM18 FCRL5 ERICH4 REG1A TMEM236 CYP3A4 SLC5A1 SLC6A19 SI GUCA2A SLC10A2 PCK1 GUCA2B LRRC19 ASPA TINAG DEFA6 NHERF4 SLC26A3 SLC3A1 REG1B KRT20
CHP2 BNIP5 MALRD1 CYP2C9 C3orf85 FMO5 RNF186 PHGR1 ALDOB REG3G SULT1B1 APOBEC1 FRK GBA3 RBP2 KCNJ13 REG3A ADGRG4 ENPP7 ATP10B PLA2G2D ANKRD36BP2 ALPI CLCA1 ADGRG7
CHST5 SLC13A2 NPY6RP TMIGD1 SCIN APOA4 FABP2 C17orf78 SLC13A1 HNF4A CEACAM20 PNLIPRP2 REL UGT1A1 SLC17A4 SLC15A1 MS4A10 B4GALNT2 TM4SF20 CCL25 ZG16 SLC28A2 G6PC1 NR1H4 ANXA13
MOGAT3
